SB-358518
Homo sapiens, Probes & Drugs

Targets (15):
- AKT1 (AKT serine/threonine kinase 1): inhibitor; biochemical pActivity 5.81
- AKT2 (AKT serine/threonine kinase 2): inhibitor; biochemical pActivity 5.79
- CDC7 (cell division cycle 7): inhibitor; biochemical pActivity 5.69
- CDK6 (cyclin dependent kinase 6): inhibitor; biochemical pActivity 5.7
- CLK1 (CDC like kinase 1): inhibitor; biochemical pActivity 5.97
- CLK4 (CDC like kinase 4): inhibitor; biochemical pActivity 5.82
- GSK3A (glycogen synthase kinase 3 alpha): inhibitor; biochemical pActivity 6.79
- GSK3B (glycogen synthase kinase 3 beta): inhibitor; biochemical pActivity 6.59
- MAP2K1 (mitogen-activated protein kinase kinase 1): inhibitor; biochemical pActivity 5.66
- MAP2K2 (mitogen-activated protein kinase kinase 2): inhibitor; biochemical pActivity 5.66
- NQO1 (NAD(P)H quinone dehydrogenase 1): inhibitor; biochemical pActivity 5.74
- PRKAG2 (protein kinase AMP-activated non-catalytic subunit gamma 2): inhibitor; biochemical pActivity 5.91
- PRKCI (protein kinase C iota): inhibitor; biochemical pActivity 5.62
- SLC2A10 (solute carrier family 2 member 10): inhibitor; biochemical pActivity 5.83
- TBK1 (TANK binding kinase 1): biochemical pActivity 6.27
